Organism: Homo sapiens
Source: DSigDB
Evidence: approved drug, PubChem bioassay activity

Targets (12):
- ABCB1 (ATP binding cassette subfamily B member 1): IC50 0.5 uM; EC50 1.041 uM; Km 2.0 uM; ED50 3.0 uM
- ABCC1 (ATP binding cassette subfamily C member 1 (ABCC1 blood group)): IC50 9.66 uM; Ki 13.2 uM; Ki 13.4 uM
- ADRA2A (adrenoceptor alpha 2A): IC50 0.579 uM
- DRD3 (dopamine receptor D3): IC50 0.186 uM
- HRH2 (histamine receptor H2): IC50 2.59 uM
- HTR2A (5-hydroxytryptamine receptor 2A): IC50 0.442 uM
- HTR2B (5-hydroxytryptamine receptor 2B): IC50 0.165 uM
- HTR2C (5-hydroxytryptamine receptor 2C): IC50 0.297 uM
- KCNH2 (potassium voltage-gated channel subfamily H member 2): IC50 0.01 uM; IC50 0.14125 uM; IC50 0.143 uM; IC50 0.14454 uM
- SLC22A1 (solute carrier family 22 member 1): IC50 6.8 uM
- SLC6A4 (solute carrier family 6 member 4): IC50 0.24 uM
- TDP1 (tyrosyl-DNA phosphodiesterase 1): Potency 20.5425 uM; Potency 26.6086 uM

Compound: VERAPAMIL
